# positive T cell selection (GO:0043368)

Organism: Mus musculus
Source: miEAA, GO Annotations indirect mature

microRNAs (24):
- mmu-let-7b-5p
- mmu-miR-129-5p
- mmu-miR-149-5p
- mmu-miR-15a-5p
- mmu-miR-15b-5p
- mmu-miR-16-5p
- mmu-miR-1907
- mmu-miR-1958
- mmu-miR-195a-5p
- mmu-miR-1983
- mmu-miR-2183
- mmu-miR-224-5p
- mmu-miR-296-3p
- mmu-miR-3093-5p
- mmu-miR-3102-3p
- mmu-miR-322-5p
- mmu-miR-345-3p
- mmu-miR-374b-5p
- mmu-miR-412-3p
- mmu-miR-463-3p
- mmu-miR-497a-5p
- mmu-miR-5116
- mmu-miR-703
- mmu-miR-7b-5p
